Organism: Homo sapiens
Source: Gene Ontology annotations
Aspect: biological process
Evidence codes: IDA direct assay

Genes annotated directly (2):
- OXT (oxytocin/neurophysin I prepropeptide): involved in, IDA PMID:6278592
- OXTR (oxytocin receptor): involved in, IDA PMID:6278592

GO term: fetal process involved in parturition
A reproductive process occurring in the fetus that results in birth.
Identifier: GO:0060138
Parent terms: is a multicellular organismal reproductive process; part of parturition; part of embryo development ending in birth or egg hatching
